# LNC00312

Organism: Homo sapiens
Source: LncTarD

Negatively regulated targets (1):
- CCNB1 (cyclin B1): Hepatocellular carcinoma, cell proliferation(-); PMID 29432732
